Transcription factor: MLXIP (MLX interacting protein)
Species: Homo sapiens
Database: ChEA3 tissue library, muscle
Content: genes co-expressed with the factor in samples of this tissue

Co-expressed genes (300):
NFIC MEF2D CBX7 PNPLA7 RXRA FYCO1 CAMK2B FHOD1 MAPT NFATC1 RGMA ATP2B2 CNKSR1 SEMA6C SCN4A TRAPPC9 RASA4 ASB16 ZNF592 STIM1 POU6F1 SEMA4D ASB10 KCNT1 IPO13
NEURL1 DYRK1B C10orf71 RNF123 MYBPC2 DENND4B ATP2A1 CLCN1 KLHL38 MAU2 TRIM7 MYH14 PDE4A TBC1D17 FHL3 ADSS1 MLLT6 MAST2 KCNA7 PLCD4 SPEG SLC29A2 PROB1 EPS15L1 AGPAT3
HIF1AN SYNPO CLUH PHKG1 MYLK2 TRIM54 VPS4A ARHGEF10L JPH1 ART1 TRIP10 CACNB1 KCNJ11 COX6A2 TFEB KIF1C SBK1 WDTC1 USP2 TCEA3 NFIX COQ8A DGKZ RTN2 RASA4B
RANBP10 SCN1B STAT5B TMOD4 MBP SMTNL1 PPP1R1A ANKRD23 EEPD1 FBXW4 RNF157 LRRC20 EEF1A2 MAPK12 FLII MN1 FOXO4 RORC NOS1 KCNJ12 ECHDC2 TADA2B DUSP26 RNF10 PER1
RYR1 DMTN LBX1 TOM1 ZNF423 SOX13 PACSIN3 CAND2 SMTNL2 UBAC1 SYPL2 ZNRF1 EHBP1L1 STAC3 NRDC ILRUN CASTOR3P KANSL3 CAMTA2 FXYD1 FBXO31 GAMT PFKFB1 CRAT NFE2L1
DOP1B P2RY2 ALDH1L1 DVL1 PYGM TNNC2 CACNA1S TCAP PACS2 RPUSD4 PDK2 SLC27A1 UBE2D4 NOL3 D2HGDH MAOB LRRC14B CACNG6 ZBTB47 CARM1 ARHGEF15 IMPA2 CACNG1 ASPSCR1 SATB1
TMEM94 SGCA BIN1 SH2B2 MYOZ3 TACC2 PGPEP1L GYS1 ARAF WNK2 DIP2C BCL6 ZNF76 PLA2G4F GPD1 TMEM201 CTDNEP1 TMEM143 ASB2 CELSR2 DCAF5 EEF2K PARVB CAMK2A THRA
CHRNA10 PLPP7 KLHL33 CBFA2T3 ANKRD39 ASB15 RPL3L MYADML2 USP19 TEF RAD23A TECR FEM1A GPR157 CHCHD10 SLC2A4 PRKAG3 TBX1 CUEDC1 TMEM52 CARNS1 PERM1 CYTH1 TNNI2 MKNK2
TOB2 CFAP46 CIROZ EZH1 AKAP1 PADI2 CMBL LINGO4 TMEM38A OGDH PPM1J PEX5 MAP2K7 HHATL SLC24A3 SPTBN4 DCAF8 PEBP4 UCP3 C19orf47 CLIC5 ACADVL PLCD3 MLXIPL HSF4
TNNT3 NATD1 SLC25A42 C22orf39 MAP3K10 GMPR PRKN VAPB HOXC10 JSRP1 CNNM4 GID4 KBTBD12 CHAD TOB1 ZHX2 UBAP1L INTS11 KLHL30 PGM1 DEPTOR WDR62 DNAJB6 ATP1A2 CCDC69
RMND5B SHISA4 HSPA2 CRY2 CEP85 MVB12B CD38 POLR3E POLL MAP2K3 CCDC9B PRPF40B LONRF2 ZNF784 ARX ST3GAL3 HSPB8 DBNDD1 UBE3B FOXJ2 H1-9P ANK1 LDHD HEXIM2 RPTOR
KCNS3 ACHE KEAP1 TLE1 NDRG2 SLC17A7 UCKL1 FAAH STK25 RASD2 MAMSTR THRB ARHGEF37 PCIF1 OSBPL7 TPPP MYORG TTLL11 MYOZ1 VWA7 STIMATE-MUSTN1 ASB8 CACNA2D3 DCAF6 ECH1
